Disease: Liposarcoma
Species: Homo sapiens
Database: Comparative Toxicogenomics Database
Identifier: MESH:D008080

Marker or mechanism genes (2):
- NF1 (neurofibromin 1): PMID 20601955
- CDK4 (cyclin dependent kinase 4): PMID 20601955, 23569312

Therapeutic target genes (3):
- CDK4 (cyclin dependent kinase 4): PMID 20601955, 23569312
- FASN (fatty acid synthase): PMID 20372807
- YEATS4 (YEATS domain containing 4): PMID 20601955
